# ARGLU1

Organism: Homo sapiens
Source: miEAA, NPInter mature

microRNAs (89):
- hsa-miR-548g-3p
- hsa-miR-452-3p
- hsa-miR-520a-3p
- hsa-miR-184
- hsa-miR-4323
- hsa-miR-4272
- hsa-miR-29b-1-5p
- hsa-miR-5590-3p
- hsa-miR-141-3p
- hsa-miR-217-5p
- hsa-miR-148a-3p
- hsa-miR-520h
- hsa-miR-3164
- hsa-miR-200c-3p
- hsa-miR-198
- hsa-miR-513b-5p
- hsa-miR-2115-3p
- hsa-miR-374a-3p
- hsa-miR-3065-3p
- hsa-miR-29b-2-5p
- hsa-miR-503-3p
- hsa-miR-450b-3p
- hsa-miR-1252-5p
- hsa-miR-106a-3p
- hsa-miR-548x-3p
- hsa-miR-3202
- hsa-miR-570-3p
- hsa-miR-29c-3p
- hsa-miR-466
- hsa-miR-361-3p
- hsa-miR-1283
- hsa-miR-3190-5p
- hsa-miR-340-5p
- hsa-miR-15b-5p
- hsa-miR-335-3p
- hsa-miR-541-3p
- hsa-miR-921
- hsa-miR-200b-3p
- hsa-miR-219a-2-3p
- hsa-miR-182-3p
- hsa-miR-144-3p
- hsa-miR-497-3p
- hsa-miR-759
- hsa-miR-488-3p
- hsa-miR-1305
- hsa-miR-138-1-3p
- hsa-miR-30b-3p
- hsa-miR-607
- hsa-miR-125b-2-3p
- hsa-miR-525-3p
- hsa-miR-548d-3p
- hsa-miR-495-3p
- hsa-miR-548p
- hsa-miR-587
- hsa-miR-433-3p
- hsa-miR-877-3p
- hsa-miR-891b
- hsa-miR-3074-3p
- hsa-miR-6866-3p
- hsa-miR-195-3p
- hsa-miR-127-3p
- hsa-miR-520d-3p
- hsa-miR-103b
- hsa-miR-200a-5p
- hsa-miR-524-3p
- hsa-miR-1197
- hsa-miR-873-5p
- hsa-miR-188-3p
- hsa-miR-429
- hsa-miR-561-3p
- hsa-miR-421
- hsa-miR-2054
- hsa-miR-338-3p
- hsa-miR-3180-3p
- hsa-miR-520g-3p
- hsa-miR-10b-3p
- hsa-miR-3148
- hsa-miR-219a-1-3p
- hsa-miR-7-1-3p
- hsa-miR-532-3p
- hsa-miR-16-1-3p
- hsa-miR-29a-3p
- hsa-miR-568
- hsa-miR-505-3p
- hsa-miR-1183
- hsa-miR-142-3p
- hsa-miR-136-3p
- hsa-miR-7-2-3p
- hsa-miR-424-5p
